# autosomal dominant brain small vessel disease 2A

Organism: Danio rerio
Source: Alliance of Genome Resources disease annotations
Evidence codes: IEA electronic annotation

A brain small vessel disease characterized by variable neurologic impairment resulting from disturbed vascular supply that leads to cerebral degeneration that has material basis in heterozygous mutation in COL4A2 on chromosome 13q34.

Associated genes (1):
- col4a2 (collagen, type IV, alpha 2): implicated via orthology, IEA based on COL4A2 (Hsa)

Identifier: DOID:0112314
Synonyms: BSVD2; Gould syndrome 2; POREN2; porencephaly 2
Parent terms: is a autosomal dominant disease; is a porencephaly; is a brain small vessel disease
